# brain (part 2 of 9)

Organism: Danio rerio
Source: Alliance of Genome Resources curated wild-type expression
Aspect: zebrafish anatomy
Further genes annotated only to more specific terms: 2535

Cavitated compound organ which is comprised of gray and white matter and surrounds the cerebral ventricular system.

Genes expressed here, continued:
- cahz: (Pharyngula:Prim-25, RNA in situ) PMID:18322140; (Adult, RT-PCR) PMID:18322140; 1 more
- calb1: (Adult, RT-PCR) PMID:34236575
- calb2a: (Larval:Day 5, RNA in situ); (Larval:Protruding-mouth, RNA in situ)
- calb2b: (Adult, western) PMID:16320255; (Larval:Day 5, RNA in situ)
- calca (calcitonin related polypeptide alpha): (Larval:Protruding-mouth, RNA in situ) PMID:16680726; (Adult, RT-PCR) PMID:21542008
- calcr: (Adult, RT-PCR) PMID:21542008
- calcrl2: (Adult, RT-PCR) PMID:21542008
- calcrla: (Adult, RT-PCR) PMID:21542008
- calcrlb: (Adult, RT-PCR) PMID:21542008
- caln1: (Larval:Day 4, RNA in situ) PMID:23341937
- camk1da: (Adult, RT-PCR) PMID:24099663
- camk1db: (Adult, western) PMID:22107949; (Adult, RT-PCR) PMID:24099663; 1 more
- camk2b2: (Hatching:Long-pec, RNA in situ) PMID:19345202
- camk2d2: (Hatching:Long-pec, RNA in situ); (Larval:Day 5, RNA in situ); 3 more
- camk2g1 (calcium/calmodulin dependent protein kinase II gamma 1): (Pharyngula:Prim-5, RNA in situ) PMID:17103413
- camk2g2: (Adult, RT-PCR) PMID:17937501; (Pharyngula:Prim-5, RNA in situ) PMID:17103413
- camk2n2a: (Adult, RT-PCR) PMID:20925123
- camk2n2b: (Adult, RT-PCR) PMID:20925123; (Pharyngula:Prim-5, RNA in situ) PMID:20925123
- camk4: (Adult, western) PMID:20190269
- canx: (Adult, RT-PCR) PMID:23873374
- cap2: (Adult, immunohistochemistry) PMID:23022774; (Larval:Day 4, immunohistochemistry) PMID:23022774; 2 more
- capn1a: (Pharyngula:Prim-5, RNA in situ) PMID:18265014; (Hatching:Long-pec, RNA in situ) PMID:18265014
- capn1b (calpain 1, (mu/I) large subunit b): (Hatching:Long-pec, RNA in situ) PMID:18265014; (Pharyngula:Prim-5, RNA in situ) PMID:18265014
- capn2a: (Adult, RT-PCR) PMID:33986646; (Pharyngula:Prim-5, RNA in situ) PMID:18265014; 1 more
- capn2b: (Hatching:Long-pec, RNA in situ) PMID:18265014; (Pharyngula:Prim-5, RNA in situ) PMID:18265014
- capn3a: (Larval:Day 4, RNA in situ) PMID:23357851
- capn3b: (Larval:Day 4, RNA in situ) PMID:23357851
- capns1a: (Pharyngula:Prim-5, RNA in situ) PMID:18265014
- capns1b: (Hatching:Long-pec, RNA in situ) PMID:18265014; (Pharyngula:Prim-5, RNA in situ) PMID:18265014
- card9: (Adult, RT-PCR) PMID:19699229
- carmil2 (capping protein regulator and myosin 1 linker 2): (Larval:Protruding-mouth, RNA in situ) PMID:26426389
- carmil3: (Pharyngula:Prim-5, RNA in situ) PMID:26426389; (Pharyngula:Prim-15, RNA in situ) PMID:26426389; 1 more
- cart1: (Adult, RT-PCR) PMID:31882937; (Adult, RT-PCR) PMID:22700585; 1 more
- cart2: (Juvenile:Days 45-89, RT-PCR) PMID:37068693; (Adult, RT-PCR) PMID:31882937; 2 more
- cart3: (Adult, RT-PCR) PMID:22700585; (Adult, RT-PCR) PMID:29071448; 2 more
- cart4: (Adult, RT-PCR) PMID:31882937; (Adult, RT-PCR) PMID:29071448; 1 more
- casp3a: (Adult, RT-PCR) PMID:31446160; (Adult, RT-PCR) PMID:32344037; 1 more
- casp3b: (Larval:Day 5, RT-PCR) PMID:41186735; (Adult, RT-PCR) PMID:33279959
- casp8: (Larval:Day 5, RT-PCR) PMID:41186735
- caspa: (Adult, RT-PCR) PMID:30150286
- caspb: (Adult, RT-PCR) PMID:30150286
- casq1a: (Adult, RT-PCR) PMID:32372920
- casq1b (calsequestrin 1b): (Adult, RT-PCR) PMID:32372920
- casq2: (Adult, western) PMID:32372920; (Adult, RT-PCR) PMID:32372920
- casr: (Juvenile:Days 30-44, RNA in situ) PMID:23911792; (Adult, RT-PCR) PMID:24381181; 1 more
- cast (calpastatin): (Pharyngula:Prim-5, RNA in situ) PMID:18265014; (Hatching:Long-pec, RNA in situ) PMID:18265014
- cat: (Adult, RT-PCR) PMID:21464954; (Adult, RT-PCR) PMID:37549740; 1 more
- catip: (Pharyngula:Prim-5, RNA in situ) PMID:24475127
- cbfb: (Larval:Protruding-mouth, RNA in situ) PMID:20605922; (Adult, RT-PCR) PMID:25575784
- cbsa: (Pharyngula:Prim-5, RNA in situ) PMID:29503817
- cbsb: (Hatching:Long-pec, RNA in situ) PMID:29503817; (Pharyngula:Prim-5, RNA in situ) PMID:29503817; 1 more
- cbx1a: (Larval:Protruding-mouth, RNA in situ) PMID:25059688
- cbx2: (Hatching:Long-pec, RNA in situ) PMID:32230868; (Adult, RT-PCR) PMID:32230868
- cbx4 (chromobox 4): (Adult, RT-PCR) PMID:32230868; (Hatching:Long-pec, RNA in situ) PMID:32230868
- cbx6a: (Adult, RT-PCR) PMID:32230868; (Hatching:Long-pec, RNA in situ) PMID:32230868
- cbx6b (chromobox 6b): (Adult, RT-PCR) PMID:32230868; (Hatching:Long-pec, RNA in situ) PMID:32230868
- cbx7a: (Hatching:Long-pec, RNA in situ) PMID:32230868; (Larval:Protruding-mouth, RNA in situ) PMID:23458150; 1 more
- cbx7b: (Adult, RT-PCR) PMID:32230868; (Hatching:Long-pec, RNA in situ) PMID:32230868
- cbx8a: (Adult, RT-PCR) PMID:32230868; (Hatching:Long-pec, RNA in situ) PMID:32230868
- cbx8b (chromobox 8b): (Adult, RT-PCR) PMID:32230868; (Hatching:Long-pec, RNA in situ) PMID:32230868
- cby1: (Adult, RT-PCR) PMID:33131181
- ccdc3a: (Pharyngula:Prim-5, RNA in situ) PMID:26740941
- ccdc3b: (Hatching:Long-pec, RNA in situ) PMID:26740941; (Larval:Protruding-mouth, RNA in situ) PMID:26740941; 1 more
- ccdc57: (Adult, RT-PCR) PMID:36669737
- ccdc80: (Adult, RT-PCR) PMID:25205658
- cckb: (Pharyngula:Prim-25, RNA in situ); (Adult, RT-PCR) PMID:32246073; 1 more
- ccl33.3: (Larval:Day 6, RNA in situ) PMID:29760055; (Hatching:Long-pec, RNA in situ) PMID:29760055
- ccm2: (Hatching:Long-pec, RNA in situ) PMID:16873582
- ccn1: (Pharyngula:Prim-5, RNA in situ) PMID:20503371
- ccna2: (Larval:Day 5, RNA in situ) PMID:34831364
- ccnb1: (Pharyngula:Prim-5, RNA in situ); (Larval:Protruding-mouth, RNA in situ); 2 more
- ccnd1: (Adult, western) PMID:33279959; (Larval:Protruding-mouth, RNA in situ) PMID:22269635; 11 more
- ccnd3: (Adult, RT-PCR) PMID:33279959
- ccne1: (Hatching:Pec-fin, RNA in situ) PMID:30695021; (Adult, RT-PCR) PMID:33279959; 1 more
- ccne2: (Adult, RT-PCR) PMID:33279959
- ccng1: (Pharyngula:Prim-25, RNA in situ) PMID:19158429; (Pharyngula:Prim-15, RNA in situ) PMID:19158429; 3 more
- ccnh: (Pharyngula:Prim-5, RNA in situ) PMID:17287831; (Adult, RT-PCR) PMID:17287831; 1 more
- ccr11.2: (Adult, RT-PCR) PMID:19022503
- ccr11.3: (Adult, RT-PCR) PMID:19022503
- ccr12b.1: (Adult, RT-PCR) PMID:19022503
- ccr14: (Adult, RT-PCR) PMID:19022503
- ccr6a: (Adult, RT-PCR) PMID:19022503
- ccr7: (Adult, RT-PCR) PMID:19022503
- ccr8.2: (Adult, RT-PCR) PMID:19022503
- ccr9a: (Adult, RT-PCR) PMID:19022503
- ccsapb: (Pharyngula:Prim-5, RNA in situ) PMID:22493317; (Segmentation:14-19 somites, RNA in situ) PMID:22493317
- cct5: (Larval:Day 5, RNA in situ); (Hatching:Long-pec, RNA in situ)
- cct8: (Pharyngula:Prim-5, RNA in situ) PMID:19858493; (Larval:Day 5, RNA in situ) PMID:19858493; 2 more
- cd164: (Larval:Protruding-mouth, RNA in situ) PMID:22976307; (Segmentation:20-25 somites, RNA in situ) PMID:22976307; 3 more
- cd180 (CD180 molecule): (Adult, RT-PCR) PMID:25681741
- cd2: (Adult, RT-PCR) PMID:29904386
- cd209: (Adult, western) PMID:19890038
- cd248b: (Adult, RT-PCR) PMID:40097701
- cd36: (Adult, western) PMID:26915754; (Pharyngula:Prim-25, RNA in situ) PMID:26915754
- cd40: (Adult, western) PMID:19494299
- cd44a: (Adult, RT-PCR) PMID:32588886
- cd59a: (Adult, RT-PCR) PMID:23707788; (Adult, western) PMID:23707788
- cd68: (Juvenile:Days 45-89, RT-PCR) PMID:37183607; (Larval:Days 21-29, RT-PCR) PMID:37183607; 2 more
- cd83: (Adult, RT-PCR) PMID:24532580
- cd86: (Adult, RT-PCR) PMID:24532580
- cdc25b: (Pharyngula:Prim-25, RNA in situ) PMID:22986406
- cdc42: (Larval:Protruding-mouth, RNA in situ) PMID:23766535
- cdc42ep2: (Hatching:Long-pec, RNA in situ); (Pharyngula:High-pec, RNA in situ)
- cdc45: (Adult, RT-PCR) PMID:33279959
- cdh1: (Adult, RT-PCR) PMID:33279959
- cdh11: (Adult, western) PMID:19582870
- cdh13: (Adult, RT-PCR) PMID:34236575
- cdh2: (Adult, RT-PCR) PMID:33279959; (Pharyngula:Prim-5, RNA in situ) PMID:18572157; 3 more
- cdh5: (Hatching:Pec-fin, RNA in situ) PMID:32703943; (Hatching:Long-pec, RNA in situ) PMID:29744287; 3 more
- cdipt: (Pharyngula:Prim-5, RNA in situ) PMID:21488074; (Pharyngula:Prim-5, RNA in situ) PMID:22566537; 7 more
- cdk1: (Adult, RT-PCR) PMID:39243300
- cdk10: (Adult, RT-PCR) PMID:23902762; (Pharyngula:Prim-5, RNA in situ) PMID:23902762; 1 more
- cdk2: (Adult, RT-PCR) PMID:33279959
- cdk21: (Adult, RT-PCR) PMID:30763280
- cdk4: (Adult, RT-PCR) PMID:33279959; (Adult, western) PMID:33279959
- cdk5: (Pharyngula:Prim-5, RNA in situ) PMID:17178437
- cdk5r1b: (Hatching:Long-pec, RNA in situ); (Pharyngula:High-pec, RNA in situ)
- cdk6: (Adult, RT-PCR) PMID:33279959; (Adult, RT-PCR) PMID:30763280
- cdk7: (Adult, RT-PCR) PMID:17287831; (Larval:Day 5, RNA in situ) PMID:17287831
- cdkl1: (Adult, RT-PCR) PMID:21747697
- cdkl5: (Pharyngula:Prim-5, RNA in situ) PMID:34913468; (Hatching:Long-pec, RNA in situ) PMID:34913468; 2 more
- cdkn1a: (Pharyngula:Prim-25, RNA in situ) PMID:26225764; (Adult, RT-PCR) PMID:33279959
- cdkn1bb: (Pharyngula:Prim-15, RNA in situ); (Pharyngula:Prim-15, RNA in situ) PMID:16784739; 4 more
- cdkn1ca (cyclin dependent kinase inhibitor 1Ca): (Larval:Protruding-mouth, RNA in situ) PMID:22269635; (Pharyngula:Prim-5, RNA in situ) PMID:22269635; 2 more
- cdnf: (Pharyngula:Prim-5, RNA in situ) PMID:32631936; (Adult, RT-PCR) PMID:39388214; 1 more
- ceacam1: (Adult, RT-PCR) PMID:34252160
- cel.1: (Adult, RT-PCR) PMID:33662568
- cel.2: (Adult, RT-PCR) PMID:33662568
- celf2: (Segmentation:10-13 somites, RNA in situ) PMID:12763013
- celf5a: (Hatching:Long-pec, RNA in situ); (Pharyngula:High-pec, RNA in situ)
- celsr1b: (Segmentation:14-19 somites, RNA in situ) PMID:35213071; (Adult, RT-PCR) PMID:25715737
- celsr2 (cadherin, EGF LAG seven-pass G-type receptor 2): (Juvenile:Days 30-44, RNA in situ) PMID:35213071; (Pharyngula:Prim-15, RNA in situ) PMID:35213071; 1 more
- celsr3: (Larval:Day 6, RNA in situ) PMID:21852962; (Larval:Protruding-mouth, RNA in situ) PMID:35213071; 3 more
- cemip2 (cell migration inducing hyaluronidase 2): (Hatching:Long-pec, RNA in situ) PMID:21896629
- cenpw: (Adult, RT-PCR) PMID:21838932
- cep290: (Larval:Day 5, RNA in situ) PMID:21257638
- cep41: (Hatching:Long-pec, RNA in situ) PMID:22246503; (Larval:Protruding-mouth, RNA in situ) PMID:22246503; 3 more
- cep55l: (Pharyngula:Prim-5, RNA in situ) PMID:25667221; (Adult, RT-PCR) PMID:25667221
- cerkl: (Hatching:Long-pec, RNA in situ) PMID:23671706; (Pharyngula:Prim-5, RNA in situ) PMID:23671706; 1 more
- cers1: (Hatching:Long-pec, RNA in situ) PMID:23203913; (Larval:Day 5, RNA in situ) PMID:23203913
- cers2a: (Larval:Day 5, RNA in situ) PMID:23203913; (Hatching:Long-pec, RNA in situ) PMID:23203913
- cers2b: (Larval:Day 5, RNA in situ) PMID:23203913; (Hatching:Long-pec, RNA in situ) PMID:23203913
- cers3a: (Hatching:Long-pec, RNA in situ) PMID:23203913; (Larval:Day 5, RNA in situ) PMID:23203913
- cers3b: (Larval:Day 5, RNA in situ) PMID:23203913; (Hatching:Long-pec, RNA in situ) PMID:23203913
- cers4a: (Larval:Day 5, RNA in situ) PMID:23203913; (Pharyngula:Prim-5, RNA in situ) PMID:23203913; 2 more
- cers4b: (Hatching:Long-pec, RNA in situ) PMID:23203913; (Larval:Day 5, RNA in situ) PMID:23203913
- cers5: (Larval:Day 5, RNA in situ) PMID:23203913; (Hatching:Long-pec, RNA in situ) PMID:23203913
- cers6: (Larval:Day 5, RNA in situ) PMID:23203913; (Pharyngula:Prim-5, RNA in situ) PMID:23203913; 2 more
- cfap161: (Hatching:Long-pec, RNA in situ); (Pharyngula:High-pec, RNA in situ)
- cfap418: (Adult, RT-PCR) PMID:27008867
- cfap74: (Pharyngula:Prim-5, RNA in situ) PMID:36459505
- cfl1: (Pharyngula:Prim-25, RNA in situ); (Larval:Day 5, RNA in situ); 8 more
- cfp: (Pharyngula:Prim-25, RNA in situ) PMID:23416932; (Pharyngula:Prim-5, RNA in situ) PMID:23416932; 1 more
- cgasa (cyclic GMP-AMP synthase a): (Adult, RT-PCR) PMID:32285982
- cgasb: (Adult, RT-PCR) PMID:32285982
- chata: (Larval:Day 4, RNA in situ) PMID:32948826; (Larval:Protruding-mouth, RNA in situ) PMID:32948826; 2 more
- chatb: (Larval:Protruding-mouth, RNA in situ) PMID:32948826
- chchd10: (Adult, western) PMID:39260590
- chchd2 (coiled-coil-helix-coiled-coil-helix domain containing 2): (Adult, western) PMID:39260590
- chchd4a: (Larval:Protruding-mouth, RNA in situ) PMID:30457989; (Pharyngula:Prim-5, RNA in situ) PMID:30457989
- chd2 (chromodomain helicase DNA binding protein 2): (Adult, RNA-seq) PMID:34083748
- chd5: (Hatching:Long-pec, RNA in situ) PMID:26092436; (Larval:Protruding-mouth, RNA in situ) PMID:26092436; 2 more
- chd7: (Hatching:Long-pec, RNA in situ) PMID:37686337; (Larval:Protruding-mouth, RNA in situ); 2 more
- chd8: (Pharyngula:Prim-5, RNA in situ) PMID:24998929
- chfr: (Pharyngula:High-pec, RNA in situ); (Hatching:Long-pec, RNA in situ)
- chia.6: (Adult, RT-PCR) PMID:35315333
- chl1a: (Segmentation:14-19 somites, RNA in situ) PMID:32902807
- chmp2ba: (Hatching:Long-pec, RNA in situ) PMID:30165106
- chmp2bb: (Hatching:Long-pec, RNA in situ) PMID:30165106
- chmp7: (Hatching:Long-pec, RNA in situ) PMID:33159045; (Larval:Day 6, RNA in situ) PMID:33159045; 1 more
- chn1: (Larval:Day 4, RNA in situ) PMID:16569702; (Larval:Day 5, RNA in situ) PMID:16569702; 4 more
- chpf2 (chondroitin polymerizing factor 2): (Hatching:Long-pec, RNA in situ) PMID:23703795; (Larval:Protruding-mouth, RNA in situ) PMID:23703795; 1 more
- chpfa: (Pharyngula:Prim-5, RNA in situ) PMID:23703795
- chpfb: (Larval:Protruding-mouth, RNA in situ) PMID:23703795
- chrm2a: (Adult, RT-PCR) PMID:19515979; (Larval:Day 4, RNA in situ) PMID:19515979
- chrna3: (Segmentation:26+ somites, RNA in situ) PMID:32948826
- chrna4b (cholinergic receptor, nicotinic, alpha 4b): (Adult, RT-PCR) PMID:42418038
- chrna6: (Adult, RT-PCR) PMID:42418038
- chrna7a: (Adult, RT-PCR) PMID:42418038; (Larval:Day 6, RNA in situ) PMID:32948826; 2 more
- chst2b: (Hatching:Long-pec, RNA in situ); (Pharyngula:Prim-25, RNA in situ); 1 more
- chst6: (Hatching:Pec-fin, RNA in situ) PMID:39642091; (Larval:Protruding-mouth, RNA in situ) PMID:39642091
- chsy1: (Larval:Protruding-mouth, RNA in situ) PMID:36092694
- ciao3: (Adult, RT-PCR) PMID:31677554
- cirbpa: (Hatching:Long-pec, RNA in situ); (Larval:Protruding-mouth, RNA in situ); 2 more
- cirbpb: (Adult, RT-PCR) PMID:26227973
- cited4b: (Pharyngula:Prim-5, RNA in situ) PMID:23789100
- ckbb: (Adult, mass spec) PMID:24123299; (Adult, RT-PCR) PMID:22507199
- ckma: (Adult, RT-PCR) PMID:22507199
- ckmt1: (Adult, RT-PCR) PMID:34236575
- clasp2: (Adult, RT-PCR) PMID:38066968
- clcn2a: (Adult, RT-PCR) PMID:25236920; (Adult, RT-PCR) PMID:26327813
- clcn2b: (Adult, RT-PCR) PMID:25236920
- clcn2c: (Adult, RT-PCR) PMID:25236920
- clcn3 (Cl-/H+ antiporter 3): (Adult, RT-PCR) PMID:26327813
- clcn4: (Adult, RT-PCR) PMID:26327813
- clcn5a: (Adult, RT-PCR) PMID:26327813
- clcn5b: (Adult, RT-PCR) PMID:26327813
- clcn6 (Cl-/H+ antiporter 6): (Adult, RT-PCR) PMID:26327813
- clcn7: (Larval:Protruding-mouth, RNA in situ) PMID:30867839; (Adult, RT-PCR) PMID:26327813; 1 more
- cldn11a: (Adult, RT-PCR) PMID:23726886
- cldn11b: (Adult, RT-PCR) PMID:20553723; (Adult, RT-PCR) PMID:23726886
- cldn12: (Adult, RT-PCR) PMID:20553723; (Adult, RT-PCR) PMID:23726886
- cldn15la: (Adult, RT-PCR) PMID:20553723
- cldn19: (Adult, RT-PCR) PMID:23726886
- cldn2: (Adult, RT-PCR) PMID:20553723
- cldn20: (Adult, RT-PCR) PMID:23726886
- cldn23.2: (Adult, RT-PCR) PMID:23726886
- cldn23l: (Adult, RT-PCR) PMID:23726886
- cldn26: (Adult, RT-PCR) PMID:23726886
- cldn30: (Adult, RT-PCR) PMID:23726886
- cldn33b: (Adult, RT-PCR) PMID:23726886
- cldn35: (Adult, RT-PCR) PMID:23726886
- cldn3a: (Adult, RT-PCR) PMID:23726886
- cldn5a: (Adult, RT-PCR) PMID:23726886
- cldn5b: (Hatching:Pec-fin, RNA in situ) PMID:32703943
- cldn7a: (Adult, RT-PCR) PMID:23726886
- cldn8.2: (Adult, RT-PCR) PMID:23726886
- cldn8.3: (Adult, RT-PCR) PMID:23726886
- cldna: (Adult, RT-PCR) PMID:23726886
- cldnb: (Adult, RT-PCR) PMID:20553723
- cldne: (Adult, RT-PCR) PMID:23726886
- cldnf (claudin f): (Adult, RT-PCR) PMID:23726886
- cldni: (Adult, RT-PCR) PMID:23726886; (Adult, RT-PCR) PMID:20553723
- cldnj: (Adult, RT-PCR) PMID:20553723
- cldnk: (Adult, RT-PCR) PMID:33986646; (Adult, RT-PCR) PMID:23726886; 1 more
- cln3: (Larval:Protruding-mouth, RNA in situ) PMID:27327661; (Larval:Day 4, RNA in situ) PMID:27327661
- clocka: (Adult, RT-PCR) PMID:27179881
- clp1: (Larval:Protruding-mouth, RNA in situ) PMID:24766810
- clrn1: (Larval:Day 5, RNA in situ) PMID:24045267; (Larval:Days 7-13, RNA in situ) PMID:24045267; 1 more
- clrn2: (Adult, RT-PCR) PMID:33496845
- clu: (Adult, RT-PCR) PMID:21385939; (Larval:Day 5, RNA in situ); 1 more
- cmah (cytidine monophospho-N-acetylneuraminic acid hydroxylase): (Adult, RT-PCR) PMID:30405127
- cmasa: (Adult, RT-PCR) PMID:30405127
- cmasb: (Pharyngula:Prim-5, RNA in situ) PMID:22351762; (Larval:Protruding-mouth, RNA in situ) PMID:22351762; 1 more
- cmc2 (C-X9-C motif containing 2): (Adult, RT-PCR) PMID:33279959
- cmpk2: (Adult, RT-PCR) PMID:31125665
- cnbpa: (Segmentation:26+ somites, RNA in situ) PMID:17471504
- cndp1: (Adult, protein function) PMID:31073745
- cnga2a: (Larval:Days 7-13, immunohistochemistry) PMID:19778592; (Adult, RT-PCR) PMID:16887101
- cnga3a: (Adult, RT-PCR) PMID:16887101
- cnih2: (Hatching:Long-pec, RNA in situ); (Pharyngula:High-pec, RNA in situ)
- cnnm2a: (Adult, RT-PCR) PMID:23636770
- cnnm2b: (Adult, RT-PCR) PMID:23636770
- cnot3a: (Adult, RT-PCR) PMID:31231471
- cnot3b: (Adult, RT-PCR) PMID:31231471
- cnp: (Larval:Days 21-29, RNA in situ) PMID:20692250; (Adult, RT-PCR) PMID:37183607
- cnr1: (Adult, RT-PCR) PMID:31882937; (Adult, RT-PCR) PMID:19071191; 2 more
- cnr2 (cannabinoid receptor 2): (Adult, RT-PCR) PMID:17126498
- cnrip1a: (Hatching:Long-pec, RNA in situ) PMID:28687732; (Pharyngula:Prim-5, RNA in situ) PMID:28687732; 1 more
- cnrip1b: (Hatching:Long-pec, RNA in situ) PMID:28687732; (Pharyngula:Prim-5, RNA in situ) PMID:28687732; 1 more
- cntn1a: (Hatching:Long-pec, RNA in situ); (Segmentation:20-25 somites, RNA in situ); 6 more
- cntn2 (contactin 2): (Larval:Day 5, RNA in situ)
- cntnap2a: (Adult, RNA-seq) PMID:34083748
- cntrl: (Adult, RT-PCR) PMID:22507199
- coasy: (Adult, RT-PCR) PMID:27892483
- cobll1a: (Larval:Protruding-mouth, RNA in situ) PMID:38699158
- cog4: (Larval:Day 5, RNA in situ) PMID:30290151
- col12a1a: (Segmentation:14-19 somites, RNA in situ) PMID:18983916
- col15a1a: (Hatching:Long-pec, RNA in situ) PMID:18281032; (Pharyngula:Prim-5, RNA in situ) PMID:18281032; 1 more
- col18a1a: (Segmentation:14-19 somites, RNA in situ)
- col22a1: (Pharyngula:Prim-5, RNA in situ) PMID:30541770
- col2a1a: (Larval:Protruding-mouth, RNA in situ) PMID:28686747; (Larval:Day 4, RNA in situ) PMID:23667588
- col4a1: (Pharyngula:Prim-25, RT-PCR) PMID:37002899
- col4a2: (Pharyngula:Prim-25, RT-PCR) PMID:37002899
- col4a3 (collagen, type IV, alpha 3): (Pharyngula:Prim-25, RNA in situ) PMID:37002899; (Pharyngula:Prim-5, RNA in situ) PMID:37002899; 1 more
- col4a4: (Pharyngula:Prim-25, RT-PCR) PMID:37002899; (Pharyngula:Prim-5, RNA in situ) PMID:37002899
- col4a5: (Pharyngula:Prim-25, RT-PCR) PMID:37002899
- col4a6: (Pharyngula:Prim-25, RT-PCR) PMID:37002899; (Pharyngula:Prim-25, RNA in situ) PMID:37002899
- col6a1: (Adult, RT-PCR) PMID:31882701
- col6a2 (collagen, type VI, alpha 2): (Adult, RT-PCR) PMID:31882701
- col6a3 (collagen, type VI, alpha 3): (Adult, RT-PCR) PMID:31882701
- col6a4a: (Adult, RT-PCR) PMID:31882701
- col6a4b: (Adult, RT-PCR) PMID:31882701
- colec12: (Pharyngula:Prim-5, RNA in situ)
- comtb: (Adult, RT-PCR) PMID:21875623
- copb1: (Segmentation:10-13 somites, RNA in situ)
- coro1a: (Larval:Day 4, RNA in situ) PMID:22573321; (Pharyngula:Prim-5, RNA in situ) PMID:22566537
- cox4i1: (Adult, RT-PCR) PMID:25519729; (Adult, RT-PCR) PMID:20233836
- cox4i2 (cytochrome c oxidase subunit 4I2): (Adult, RT-PCR) PMID:20233836; (Adult, RT-PCR) PMID:25519729
- cox5aa: (Adult, RT-PCR) PMID:20233836
- cox5ab: (Adult, RT-PCR) PMID:20233836
- cox5b2: (Adult, RT-PCR) PMID:20233836
- cox5bb: (Adult, RT-PCR) PMID:20233836
- cox6a1: (Adult, RT-PCR) PMID:20233836
- cox6a2 (cytochrome c oxidase subunit 6A2): (Adult, RT-PCR) PMID:20233836
- cox6b1: (Adult, RT-PCR) PMID:20233836
- cox6b2: (Adult, RT-PCR) PMID:20233836
- cox7b: (Adult, RT-PCR) PMID:20233836
- cox7c: (Adult, RT-PCR) PMID:20233836
- cox8a: (Adult, RT-PCR) PMID:20233836
- cox8b: (Adult, RT-PCR) PMID:20233836
- coxfa4b: (Larval:Days 7-13, RNA in situ) PMID:21368212
- cped1: (Adult, RT-PCR) PMID:39776615
- cps1: (Pharyngula:Prim-15, RNA in situ) PMID:23576614
- cpsf1: (Hatching:Long-pec, RNA in situ) PMID:21330472; (Larval:Day 4, RNA in situ) PMID:21330472; 4 more
- cpsf6: (Larval:Day 5, RNA in situ); (Larval:Protruding-mouth, RNA in situ); 2 more
- cpt1aa: (Hatching:Long-pec, RNA in situ) PMID:41307307; (Larval:Protruding-mouth, RNA in situ) PMID:41307307
- cpt1b: (Adult, RT-PCR) PMID:32720689
- crabp1a: (Adult, RT-PCR) PMID:23458901; (Adult, RT-PCR) PMID:16008556
- crabp1b: (Adult, RT-PCR) PMID:23458901; (Adult, RT-PCR) PMID:16008556
- crabp2a: (Adult, RT-PCR) PMID:15661643; (Adult, RT-PCR) PMID:23458901
- crb1: (Pharyngula:Prim-15, immunohistochemistry) PMID:17092952; (Pharyngula:Prim-5, RNA in situ) PMID:16713951
- crb2a: (Pharyngula:Prim-15, RNA in situ) PMID:17092952; (Pharyngula:Prim-15, immunohistochemistry) PMID:17092952; 2 more
- crb2b (crumbs cell polarity complex component 2b): (Pharyngula:Prim-15, RNA in situ) PMID:17092952; (Pharyngula:Prim-15, immunohistochemistry) PMID:17092952; 1 more
- crb3a: (Pharyngula:Prim-15, immunohistochemistry) PMID:17092952
- crb3b: (Pharyngula:Prim-15, immunohistochemistry) PMID:17092952
- crbn: (Pharyngula:Prim-15, RNA in situ) PMID:20223979; (Hatching:Long-pec, RNA in situ) PMID:20223979
- creb1a: (Pharyngula:Prim-5, immunohistochemistry) PMID:17531969
- crema: (Larval:Protruding-mouth, RNA in situ) PMID:23458150
- crestin: (Pharyngula:Prim-5, RNA in situ) PMID:23791820
- crha: (Adult, RT-PCR) PMID:32246073
- crhb: (Adult, RT-PCR) PMID:25748166; (Adult, RT-PCR) PMID:19366623; 6 more
- crhbp: (Pharyngula:Prim-25, RNA in situ); (Pharyngula:Prim-15, RNA in situ); 6 more
- crhr1 (corticotropin releasing hormone receptor 1): (Adult, RT-PCR) PMID:33503614
- crim1: (Pharyngula:Prim-5, RNA in situ) PMID:16524703
- cry1a: (Adult, RT-PCR) PMID:19731109; (Adult, RT-PCR) PMID:27614751
- cry1b: (Larval:Day 4, RNA in situ) PMID:21232144; (Larval:Day 5, RNA in situ) PMID:21232144; 2 more
- cry2: (Larval:Day 5, RNA in situ) PMID:21232144; (Larval:Day 4, RNA in situ) PMID:21232144; 2 more
- cry3a: (Adult, RT-PCR) PMID:27614751; (Adult, RT-PCR) PMID:27179881; 2 more
- cry3b: (Adult, RT-PCR) PMID:27614751
- cry4: (Adult, RT-PCR) PMID:27614751
- cry5: (Adult, RT-PCR) PMID:27614751
- cryabb: (Adult, RT-PCR) PMID:16420472
- cs: (Adult, RT-PCR) PMID:19709642
- csad: (Pharyngula:Prim-5, RNA in situ) PMID:22907836
- cse1l (chromosome segregation 1 like): (Larval:Day 5, RNA in situ) PMID:20933420; (Larval:Day 4, RNA in situ) PMID:20933420; 1 more
- csf1b: (Hatching:Pec-fin, RNA in situ) PMID:32709934
- csf1ra (colony stimulating factor 1 receptor, a): (Larval:Protruding-mouth, RNA in situ) PMID:33298459; (Adult, RT-PCR) PMID:34979548; 1 more
- csf1rb: (Larval:Protruding-mouth, RNA in situ) PMID:33298459; (Adult, RT-PCR) PMID:34979548
- csgalnact1a: (Larval:Protruding-mouth, RNA in situ) PMID:23703795
- csgalnact2: (Hatching:Long-pec, RNA in situ) PMID:23703795; (Pharyngula:Prim-5, RNA in situ) PMID:23703795
- csmd1a: (Pharyngula:Prim-15, RNA in situ); (Hatching:Long-pec, RNA in situ); 3 more
- csnk1a1 (casein kinase 1, alpha 1): (Segmentation:14-19 somites, RNA in situ) PMID:18064361; (Pharyngula:Prim-5, RNA in situ) PMID:18064361
- cspg4: (Larval:Days 21-29, RT-PCR) PMID:37183607; (Adult, RT-PCR) PMID:40305757; 3 more
- cspp1a: (Hatching:Long-pec, RNA in situ) PMID:24360808
- ctcf: (Larval:Protruding-mouth, RNA in situ) PMID:21288905
- ctdsp2: (Adult, RT-PCR) PMID:22215807
- ctnnb1: (Adult, western) PMID:33279959; (Juvenile:Days 45-89, immunohistochemistry) PMID:33279959; 2 more
- ctsa: (Adult, RT-PCR) PMID:34188220
- ctsba: (Hatching:Pec-fin, RNA in situ) PMID:32709934
- ctsd: (Adult, northern) PMID:12354659
- cul4a: (Pharyngula:Prim-15, RNA in situ) PMID:20223979
- cux1a: (Adult, mass spec) PMID:30982608
- cxadr: (Larval:Day 4, immunohistochemistry) PMID:18062954; (Pharyngula:Prim-5, RNA in situ) PMID:18062954; 1 more
- cxcl8a: (Adult, RT-PCR) PMID:30981829; (Adult, RT-PCR) PMID:19941893
- cxcl8b.1: (Adult, RT-PCR) PMID:40305757; (Adult, RT-PCR) PMID:30981829
- cxcr1: (Adult, RT-PCR) PMID:19941893
- cxcr2: (Adult, RT-PCR) PMID:19941893
- cxcr4a: (Pharyngula:Prim-5, RNA in situ) PMID:21031556; (Pharyngula:High-pec, RNA in situ) PMID:21031556; 3 more
- cxcr4b: (Pharyngula:Prim-5, RNA in situ) PMID:24528677
- cyfip2: (Adult, RNA-seq) PMID:41456616; (Larval:Protruding-mouth, RNA in situ) PMID:20537992; 1 more
- cygb1: (Adult, RT-PCR) PMID:16199220; (Adult, RT-PCR) PMID:26721561; 2 more
- cygb2: (Adult, RT-PCR) PMID:26721561; (Adult, RT-PCR) PMID:16199220
- cyld: (Segmentation:20-25 somites, RNA in situ) PMID:33982884; (Pharyngula:Prim-5, RNA in situ) PMID:33982884; 2 more
- cyp11a1.2 (cytochrome P450 family 11 subfamily A member 1, tandem duplicate 2): (Adult, RT-PCR) PMID:23671259
- cyp17a1: (Adult, RT-PCR) PMID:21963961
- cyp19a1a (cytochrome P450 family 19 subfamily A member 1a): (Adult, primer extension) PMID:16841311; (Adult, RT-PCR) PMID:16458310; 2 more
- cyp19a1b: (Juvenile:Days 45-89, RT-PCR) PMID:17937394; (Juvenile:Days 30-44, RT-PCR) PMID:17937394; 10 more
- cyp1a: (Adult, RT-PCR) PMID:17445853; (Adult, RT-PCR) PMID:19103147
- cyp1b1: (Hatching:Long-pec, RNA in situ) PMID:28817646; (Adult, RT-PCR) PMID:17445853
- cyp1c1: (Adult, RT-PCR) PMID:17445853
- cyp1c2 (cytochrome P450, family 1, subfamily C, polypeptide 2): (Adult, RT-PCR) PMID:17445853
- cyp1d1: (Adult, RT-PCR) PMID:19103147
- cyp26a1: (Adult, RT-PCR) PMID:25966166
- cyp26b1: (Adult, RT-PCR) PMID:25966166
- cyp26c1: (Adult, RT-PCR) PMID:25966166; (Adult, RT-PCR) PMID:16455818
- cyp2p6: (Adult, RT-PCR) PMID:17157820
- cyp3a65: (Adult, RT-PCR) PMID:15922010
- cyp3c1: (Adult, RT-PCR) PMID:25073111; (Larval:Day 5, RNA in situ) PMID:16414346; 1 more
- cyp3c2 (cytochrome P450, family 3, subfamily c, polypeptide 2): (Adult, RT-PCR) PMID:25073111
- cyp3c3: (Adult, RT-PCR) PMID:25073111
- cyp3c4: (Adult, RT-PCR) PMID:25073111
- cyp51a1: (Adult, RT-PCR) PMID:24361620
- cyp7a1: (Pharyngula:High-pec, RNA in situ); (Hatching:Long-pec, RNA in situ)
- cyyr1: (Adult, RT-PCR) PMID:21281742; (Larval:Protruding-mouth, RNA in situ); 3 more
- daam1a: (Juvenile:Days 30-44, RT-PCR) PMID:24046318
- dab1a: (Adult, RT-PCR) PMID:19931637
- dab1b: (Adult, RT-PCR) PMID:19931637
- dag1 (dystroglycan 1): (Pharyngula:Prim-15, immunohistochemistry) PMID:18632251; (Larval:Day 5, immunohistochemistry) PMID:21296866
- dao.2: (Larval:Day 4, RNA in situ); (Hatching:Pec-fin, RNA in situ); 3 more
- daxx: (Adult, RT-PCR) PMID:25862973
- dbh: (Adult, RT-PCR) PMID:21875623
- dbt: (Larval:Day 4, RNA in situ) PMID:22046030; (Hatching:Long-pec, RNA in situ) PMID:22046030
- dbx1a: (Pharyngula:Prim-5, RNA in situ); (Pharyngula:Prim-5, RNA in situ) PMID:9007242
- dcc: (Pharyngula:Prim-5, western) PMID:38627369; (Larval:Protruding-mouth, western) PMID:38627369; 3 more
- dclk2a: (Adult, western) PMID:17498644
- dct: (Adult, RT-PCR) PMID:19659755
- dctn1a: (Larval:Day 4, RNA in situ) PMID:28414272; (Pharyngula:Prim-5, RNA in situ) PMID:28414272; 1 more
- dctn1b: (Pharyngula:Prim-5, RNA in situ) PMID:28414272; (Hatching:Long-pec, RNA in situ) PMID:30165106; 4 more
- ddb1: (Hatching:Long-pec, RNA in situ) PMID:26225764; (Larval:Protruding-mouth, RNA in situ) PMID:26225764; 1 more
- ddb2: (Pharyngula:High-pec, RNA in situ); (Larval:Day 5, RNA in situ); 1 more
- ddc: (Pharyngula:Prim-5, RNA in situ) PMID:30420648; (Adult, RT-PCR) PMID:35233929; 3 more
- ddit3: (Larval:Protruding-mouth, RNA in situ) PMID:24627485; (Larval:Day 4, RNA in situ) PMID:32169084; 1 more
- ddit4 (DNA damage inducible transcript 4): (Adult, RT-PCR) PMID:23300740
- ddt: (Pharyngula:Prim-25, RNA in situ) PMID:22210003; (Pharyngula:Prim-5, RNA in situ) PMID:22210003; 1 more
- ddx18: (Pharyngula:Prim-5, RNA in situ) PMID:21653321; (Pharyngula:Prim-5, RNA in situ) PMID:21727187; 2 more
- ddx20: (Larval:Protruding-mouth, RNA in situ) PMID:32218991
- ddx24: (Pharyngula:Prim-25, RNA in situ) PMID:40339127; (Hatching:Pec-fin, RNA in situ) PMID:40339127

Identifier: ZFA:0000008
Parent terms: is a anatomical entity; is a cavitated compound organ; part of central nervous system
Child terms with annotated genes: hindbrain (2425); midbrain hindbrain boundary (528); brain vasculature (39); forebrain (3141); midbrain (2522); choroidal fissure (38); forebrain midbrain boundary (24); choroid plexus (13); cephalic flexure (1); supraoptic tract (4); brain nucleus (462); granule cell (41)
